# Hereditary Autosomal Dominant Spastic Paraplegia

Organism: Homo sapiens
Source: Enrichr library DisGeNET
Set type: genes associated with a disease
Resource: https://www.disgenet.org

Genes (13):
ATL1, NIPA1, PNPLA6, REEP1, HSP90B2P, CYP7B1, MFN2, SPAST, SPG36, PQBP1, KIF5A, TECPR2, WASHC5
